Organism: Homo sapiens
Source: ChEA3 tissue library, pancreas
Content: genes co-expressed with the factor in samples of this tissue

Co-expressed genes (300):
R3HCC1L, PHF3, PTBP2, RMP64, ZNF644, KDM4C, ZBTB21, ZBTB10, ZNF507, RICTOR, TTC21B, ZNF451, GPATCH2L, RELCH, DYRK1A, MED13, MAP4K3, RGPD8, BRAF, ZNF134, ELF2, CEP85L, ZNF267, KCNAB1, BTAF1,
ZNF197, LCOR, SAMD8, FEM1C, WAPL, RP11-453N18.1, GPBP1, CSNK1G1, CRY1, RNF169, TLK2, RORA, OTULIN, SP4, XRN1, TET2, TULP4, USP37, SNX25, CTDSPL2, RC3H1, RAB39A, PDE4D, NRIP1, BCLAF1,
DOP1A, JMJD1C, ZNF555, MAPK8, TRIM33, SMAD5, MATCAP2, BIRC6, LATS1, FBXO30, SLC35F4, SNIP1, FRS2, ABHD17B, KLHL11, PCM1, ZNF484, ZKSCAN2, ZNF407, LRP2BP, ZRANB1, CCNT1, ZNF776, PRPF39, IPMK,
ZNF433, HAPSTR1, CEP97, ZNF460, YTHDC2, DENND4A, ARHGAP5, ZNF615, JMY, ANKRD17, KCNJ13, TSPYL2, MYNN, PRR14L, USP45, ZNF292, RPS6KB1, SETD2, USP3, SNX13, INO80D, HBS1L, USP34, ZNF35, EAF1,
RAB21, RNMT, HDX, SENP6, BTBD8, BLTP3B, PIK3C2A, ALMS1, ZMYM2, BRAP, USP15, ZNF624, UBE2D3, RP11-573M3.3, KDM3A, HOMER1, ADNP2, ZNF625, ZNF721, ATXN7, ULK4, RNF141, SP3, DMXL1, CYLD,
RGPD6, VCPIP1, ZFR, MYSM1, TBK1, ZNF136, RP11-526D8.11, PPP4R4, ZNF483, RNF111, FNIP1, ZNF711, ZNF570, USF3, KMT2C, PRKD3, ELL2, ZFAND4, ZNF548, KLHL15, MAP4K5, RALGAPA1P1, TOGARAM1, ZDBF2, UBE3A,
ZNF782, PSME4, TMF1, PPP4R2, RAPGEF6, HELZ, DNAJC27, TAS2R30, SPATA31G1, PHLPP2, ZNF655, ZNF614, ZNF586, SMG1P3, ZNF700, PIKFYVE, RO60, RP11-366M4.11, HERC1, SEC24A, FAM169A, NPM1P26, MTRF1L, LZTFL1, BACH2,
PHC3, CCNL1, PABPC1P11, USP24, ZNF418, UBR5, BRWD1, CPEB4, MCPH1, RALGAPA1, ZNF510, ZYG11B, CDC14A, SNTG2, MASP2, RSBN1, CBLL1, TRPM7, RNF150, MTERF1, LRRC8B, SPATA7, EPC2, ARID2, RP11-244H3.4,
NEK10, INVS, IREB2, KLHL28, RBM39, NIM1K, RP11-548H18.2, KLHL24, ASB14, RBM27, RBM12B, ZNF699, AGFG1, TP53BP2, ZXDB, DDX6, RANBP2, MLLT10, PRKAA2, PER2, TMPPE, CYB5D1, MYO16, VEZF1, LRRC37B,
WDR19, SETX, ZNF639, CEP120, GAPVD1, HSPD1P11, PARGP1, HSPA8P19, CHD2, ZNF491, ASH1L, ZNF678, RFPL3S, STX12, VPS13C, USP38, SAMTOR, ZNF564, PSMD6, XPO4, WAC, MAPK6, HADHAP1, PDS5B, FHIP2A,
NEK4, SOS2, ZNF141, AVL9, ANKRD42, DSCAM, RAB11FIP2, TBCEL, ZNF654, ZNF23, SLC15A4, MAP3K2, RASGEF1B, RFX3, BLTP1, LPGAT1, ATXN1, WFDC12, C1GALT1, C9orf72, PNPLA8, ZBTB24, HIVEP2, ABCB4, CAPN7,
AGO2, WRN, KIAA0753, RNF38, ZNF800, PELI2, ZBED6, WDR20, CACNB2, HIVEP1, POLR2M, EVI5, SOX5, MARF1, MAP3K4, STAT4, TENM1, EPC1, ARHGEF12, SUCO, MTCO1P11, DCAF4L1, RP11-392A14.9, TMEM39A, TRIM23

Transcription factor: RLF (RLF zinc finger)
